Organism: Homo sapiens
Source: MSigDB 2026.2.Hs, GO biological process

Members (110):
- ADGRA2 (adhesion G protein-coupled receptor A2)
- ADNP (activity dependent neuroprotector homeobox)
- AMER1 (APC membrane recruitment protein 1)
- ATP6AP2 (ATPase H+ transporting accessory protein 2)
- BAMBI (BMP and activin membrane bound inhibitor)
- BIRC8 (baculoviral IAP repeat containing 8)
- BMAL1 (basic helix-loop-helix ARNT like 1)
- CAPRIN2 (caprin family member 2)
- CCAR2 (cell cycle and apoptosis regulator 2)
- CDH3 (cadherin 3)
- COL1A1 (collagen type I alpha 1 chain)
- CSNK1D (casein kinase 1 delta)
- CSNK1E (casein kinase 1 epsilon)
- CSNK1G1 (casein kinase 1 gamma 1)
- CSNK1G2 (casein kinase 1 gamma 2)
- CSNK1G3 (casein kinase 1 gamma 3)
- DAAM2 (dishevelled associated activator of morphogenesis 2)
- DACT1 (dishevelled binding antagonist of beta catenin 1)
- DAPK3 (death associated protein kinase 3)
- DDX3X (DEAD-box helicase 3 X-linked)
- DKK2 (dickkopf Wnt signaling pathway inhibitor 2)
- EGF (epidermal growth factor)
- EGFR (epidermal growth factor receptor)
- FAM53B (family with sequence similarity 53 member B)
- FGFR2 (fibroblast growth factor receptor 2)
- FRAT1 (FRAT regulator of Wnt signaling pathway 1)
- FZD9 (frizzled class receptor 9)
- GID8 (GID complex subunit 8 homolog)
- GPC3 (glypican 3)
- GPC5 (glypican 5)
- GSKIP (GSK3B interacting protein)
- HHEX (hematopoietically expressed homeobox)
- ILK (integrin linked kinase)
- JRK (Jrk helix-turn-helix protein)
- JUP (junction plakoglobin)
- KANK1 (KN motif and ankyrin repeat domains 1)
- LGR4 (leucine rich repeat containing G protein-coupled receptor 4)
- LGR5 (leucine rich repeat containing G protein-coupled receptor 5)
- LGR6 (leucine rich repeat containing G protein-coupled receptor 6)
- LINC00941 (long independently transcribed non-coding RNA 941)
- LRRK1 (leucine rich repeat kinase 1)
- LRRK2 (leucine rich repeat kinase 2)
- LYPD6 (LY6/PLAUR domain containing 6)
- MIR1260B (microRNA 1260b)
- MIR145 (microRNA 145)
- MIR183 (microRNA 183)
- MIR26A1 (microRNA 26a-1)
- MIR29B1 (microRNA 29b-1)
- MIR346 (microRNA 346)
- MIR501 (microRNA 501)
- NEK4 (NIMA related kinase 4)
- NFKB1 (nuclear factor kappa B subunit 1)
- NRARP (NOTCH regulated ankyrin repeat protein)
- NRBP1 (nuclear receptor binding protein 1)
- NRBP2 (nuclear receptor binding protein 2)
- PIN1 (peptidylprolyl cis/trans isomerase, NIMA-interacting 1)
- PLEKHA4 (pleckstrin homology domain containing A4)
- POU5F1 (POU class 5 homeobox 1)
- PPM1A (protein phosphatase, Mg2+/Mn2+ dependent 1A)
- PPM1B (protein phosphatase, Mg2+/Mn2+ dependent 1B)
- PPM1N (protein phosphatase, Mg2+/Mn2+ dependent 1N (putative))
- PPP2R3A (protein phosphatase 2 regulatory subunit B''alpha)
- PRDM15 (PR/SET domain 15)
- PTK7 (protein tyrosine kinase 7 (inactive))
- RECK (reversion inducing cysteine rich protein with kazal motifs)
- RNF146 (ring finger protein 146)
- RNF220 (ring finger protein 220)
- RPS12 (ribosomal protein S12)
- RSPO1 (R-spondin 1)
- RSPO2 (R-spondin 2)
- RSPO3 (R-spondin 3)
- RSPO4 (R-spondin 4)
- RUVBL1 (RuvB like AAA ATPase 1)
- SBNO1 (strawberry notch homolog 1)
- SCEL (sciellin)
- SEMA5A (semaphorin 5A)
- SFRP1 (secreted frizzled related protein 1)
- SFRP2 (secreted frizzled related protein 2)
- SFRP4 (secreted frizzled related protein 4)
- SMAD3 (SMAD family member 3)
- SMURF2 (SMAD specific E3 ubiquitin protein ligase 2)
- SOX4 (SRY-box transcription factor 4)
- SPIN4 (spindlin family member 4)
- TBL1X (transducin beta like 1 X-linked)
- TBL1XR1 (TBL1X/Y related 1)
- TGFB1 (transforming growth factor beta 1)
- TMEM198 (transmembrane protein 198)
- TMEM9 (transmembrane protein 9)
- TNKS (tankyrase)
- TNKS2 (tankyrase 2)
- TRPM4 (transient receptor potential cation channel subfamily M member 4)
- UBE2B (ubiquitin conjugating enzyme E2 B)
- UBR5 (ubiquitin protein ligase E3 component n-recognin 5)
- USP34 (ubiquitin specific peptidase 34)
- USP46 (ubiquitin specific peptidase 46)
- USP47 (ubiquitin specific peptidase 47)
- USP8 (ubiquitin specific peptidase 8)
- VCP (valosin containing protein)
- VPS35 (VPS35 retromer complex component)
- WDR20 (WD repeat domain 20)
- WDR48 (WD repeat domain 48)
- WLS (Wnt ligand secretion mediator)
- WNK1 (WNK lysine deficient protein kinase 1)
- WNK2 (WNK lysine deficient protein kinase 2)
- WNK3 (WNK lysine deficient protein kinase 3)
- WNT3A (Wnt family member 3A)
- XIAP (X-linked inhibitor of apoptosis)
- ZBED3 (zinc finger BED-type containing 3)
- ZEB2 (zinc finger E-box binding homeobox 2)
- ZRANB1 (zinc finger RANBP2-type containing 1)

Gene list: GOBP_POSITIVE_REGULATION_OF_CANONICAL_WNT_SIGNALING_PATHWAY
positive regulation of canonical Wnt signaling pathway
Exact source: GO:0090263
